# basement membrane

Organism: Homo sapiens
Source: Harmonizome dataset COMPARTMENTS Curated Protein Localization Evidence Scores
Set type: cellular component
Association: protein-cellular component associations by integrating evidence from manual literature curation
Measurement: association by literature curation

A thin layer of dense material found in various animal tissues interposed between the cells and the adjacent connective tissue. It consists of the basal lamina plus an associated layer of reticulin fibers. (Gene Ontology, GO_0005604)

Genes (89):
- COL4A1 (collagen type IV alpha 1 chain)
- LAMA2 (laminin subunit alpha 2)
- LAMA1 (laminin subunit alpha 1)
- HSPG2 (heparan sulfate proteoglycan 2)
- COL7A1 (collagen type VII alpha 1 chain)
- TINAG (tubulointerstitial nephritis antigen)
- AGRN (agrin)
- COL4A6 (collagen type IV alpha 6 chain)
- COL8A1 (collagen type VIII alpha 1 chain)
- COL8A2 (collagen type VIII alpha 2 chain)
- COL4A5 (collagen type IV alpha 5 chain)
- COL4A4 (collagen type IV alpha 4 chain)
- ANG (angiogenin)
- COL4A3 (collagen type IV alpha 3 chain)
- COL4A2 (collagen type IV alpha 2 chain)
- LAMC2 (laminin subunit gamma 2)
- LAMA3 (laminin subunit alpha 3)
- COL17A1 (collagen type XVII alpha 1 chain)
- LAMB1 (laminin subunit beta 1)
- LAMB2 (laminin subunit beta 2)
- NID2 (nidogen 2)
- LAMB3 (laminin subunit beta 3)
- NID1 (nidogen 1)
- DAG1 (dystroglycan 1)
- FBN1 (fibrillin 1)
- THBS4 (thrombospondin 4)
- LAMC1 (laminin subunit gamma 1)
- LAMA5 (laminin subunit alpha 5)
- LAMA4 (laminin subunit alpha 4)
- LAMC3 (laminin subunit gamma 3)
- LAMB4 (laminin subunit beta 4)
- P3H2 (prolyl 3-hydroxylase 2)
- ACHE (acetylcholinesterase (Yt blood group))
- COLQ (collagen like tail subunit of asymmetric acetylcholinesterase)
- LOXL2 (lysyl oxidase like 2)
- APLP1 (amyloid beta precursor like protein 1)
- EFEMP2 (EGF-like fibulin extracellular matrix protein 2)
- USH2A (usherin)
- DST (dystonin)
- SMC3 (structural maintenance of chromosomes 3)
- ERBIN (erbb2 interacting protein)
- FREM3 (FRAS1 related extracellular matrix 3)
- FREM1 (FRAS1 related extracellular matrix 1)
- EGFL6 (EGF like domain multiple 6)
- NTN4 (netrin 4)
- AMTN (amelotin)
- VWC2 (von Willebrand factor C domain containing 2)
- VWA1 (von Willebrand factor A domain containing 1)
- HMCN1 (hemicentin 1)
- LAD1 (ladinin 1)
- ANXA2 (annexin A2)
- SPARC (secreted protein acidic and cysteine rich)
- SMOC1 (SPARC related modular calcium binding 1)
- SMOC2 (SPARC related modular calcium binding 2)
- COL28A1 (collagen type XXVIII alpha 1 chain)
- THBS2 (thrombospondin 2)
- RELL2 (RELT like 2)
- PAPLN (papilin, proteoglycan like sulfated glycoprotein)
- CST3 (cystatin C)
- RUNX1 (RUNX family transcription factor 1)
- NPNT (nephronectin)
- ALB (albumin)
- EGFLAM (EGF like, fibronectin type III and laminin G domains)
- COL5A1 (collagen type V alpha 1 chain)
- TIMP2 (TIMP metallopeptidase inhibitor 2)
- TIMP3 (TIMP metallopeptidase inhibitor 3)
- RUNX1T1 (RUNX1 partner transcriptional co-repressor 1)
- COL18A1 (collagen type XVIII alpha 1 chain)
- ENTPD1 (ectonucleoside triphosphate diphosphohydrolase 1)
- ENTPD2 (ectonucleoside triphosphate diphosphohydrolase 2)
- VWA2 (von Willebrand factor A domain containing 2)
- ITGB4 (integrin subunit beta 4)
- ITGB1 (integrin subunit beta 1)
- NTN1 (netrin 1)
- DLG1 (discs large MAGUK scaffold protein 1)
- CASK (calcium/calmodulin dependent serine protein kinase)
- MMRN2 (multimerin 2)
- ADAMTS1 (ADAM metallopeptidase with thrombospondin type 1 motif 1)
- SPN (sialophorin)
- FREM2 (FRAS1 related extracellular matrix 2)
- TNC (tenascin C)
- TGFBI (transforming growth factor beta induced)
- FBLN1 (fibulin 1)
- FN1 (fibronectin 1)
- ITGA6 (integrin subunit alpha 6)
- COL2A1 (collagen type II alpha 1 chain)
- FGF9 (fibroblast growth factor 9)
- CCDC80 (coiled-coil domain containing 80)
- TIMP1 (TIMP metallopeptidase inhibitor 1)
